thiol oxidase activity
Schizosaccharomyces pombe, Gene Ontology annotations

Catalysis of the reaction: 2 R'C(R)SH + O2 = R'C(R)S-S(R)CR' + 2 H2O2.

Identifier: GO:0016972
Parent terms: is a disulfide oxidoreductase activity; is a oxidoreductase activity, acting on a sulfur group of donors, oxygen as acceptor
Child terms with annotated genes: flavin-dependent sulfhydryl oxidase activity (4)
Aspect: molecular function
Evidence codes: IEA electronic annotation; IGI genetic interaction; ISS sequence or structural similarity

Genes annotated directly (4):
- erv2 (sulfhydryl oxidase): enables, IEA; ISS
- erv1 (sulfhydryl oxidase): enables, IEA; ISS
- ero12 (ER protein folding oxidoreductin Ero1b): enables, IGI with UniProtKB:Q03103 PMID:15449306; IEA; ISS
- ero11 (ER oxidoreductin Ero1a): enables, IEA; ISS
